MP:0000846 abnormal medulla oblongata morphology
Mus musculus, Enrichr library MGI Mammalian Phenotype 2017

Set type: genes associated with a phenotype

Genes (15):
Atrn, Cacna2d2, Dbx1, Galc, Gli3, Hgs, Kifap3, Mycn, Ndufs4, Pou4f1, Scube1, Ube4b, Uchl1, Vac14, Zfp423
